GO term: dGDP catabolic process
Species: Escherichia coli K-12
Database: Gene Ontology annotations
Description: The chemical reactions and pathways resulting in the breakdown of dGDP, deoxyguanosine diphosphate, (2'-deoxyguanosine 5'-diphosphate).
Identifier: GO:0046067
Synonyms: dGDP breakdown; dGDP catabolism; dGDP degradation
Parent terms: is a purine deoxyribonucleotide catabolic process; is a purine deoxyribonucleoside diphosphate catabolic process; is a deoxyribonucleoside diphosphate catabolic process; is a dGDP metabolic process
Aspect: biological process
Evidence codes: IDA direct assay

Genes annotated directly (1):
- mutT (8-oxo-dGTP diphosphatase): involved in, IDA PMID:15850400
